Organism: Rattus norvegicus
Source: Gene Ontology annotations
Aspect: biological process
Evidence codes: IBA biological aspect of ancestor; ISO sequence orthology

Genes annotated directly (1):
- Slc31a2 (solute carrier family 31 member 2): acts upstream of or within, ISO | involved in, IBA

GO term: regulation of copper ion transmembrane transport
Any process that modulates the frequency, rate or extent of copper ion transmembrane transport.
Identifier: GO:1902311
Synonyms: regulation of copper cation transmembrane transport; regulation of copper ion membrane transport
Parent terms: is a regulation of metal ion transport; is a regulation of monoatomic cation transmembrane transport
Regulates: regulates copper ion transmembrane transport
